Organism: Homo sapiens
Source: Harmonizome dataset GO Biological Process Annotations
Set type: biological process
Association: gene-biological process associations from curated gene annotations
Measurement: association by literature curation

Genes (75):
- ACSL6 (acyl-CoA synthetase long chain family member 6)
- ACTN2 (actinin alpha 2)
- ACTN4 (actinin alpha 4)
- ADRB1 (adrenoceptor beta 1)
- AKAP6 (A-kinase anchoring protein 6)
- AKAP9 (A-kinase anchoring protein 9)
- ANK2 (ankyrin 2)
- ANK3 (ankyrin 3)
- ASIC2 (acid sensing ion channel subunit 2)
- ATP1B1 (ATPase Na+/K+ transporting subunit beta 1)
- ATP1B2 (ATPase Na+/K+ transporting subunit beta 2)
- ATP1B3 (ATPase Na+/K+ transporting subunit beta 3)
- CASK (calcium/calmodulin dependent serine protein kinase)
- CCL2 (C-C motif chemokine ligand 2)
- CCL3 (C-C motif chemokine ligand 3)
- CFTR (CF transmembrane conductance regulator)
- CHP1 (calcineurin like EF-hand protein 1)
- CRACR2A (calcium release activated channel regulator 2A)
- CRH (corticotropin releasing hormone)
- CTSS (cathepsin S)
- CXCL12 (C-X-C motif chemokine ligand 12)
- DMD (dystrophin)
- DPP6 (dipeptidyl peptidase like 6)
- DRD4 (dopamine receptor D4)
- EDN3 (endothelin 3)
- FXYD1 (FXYD domain containing ion transport regulator 1)
- GAL (galanin and GMAP prepropeptide)
- GALR2 (galanin receptor 2)
- GCG (glucagon)
- GLRX (glutaredoxin)
- GRM6 (glutamate metabotropic receptor 6)
- GSTM2 (glutathione S-transferase mu 2)
- GSTO1 (glutathione S-transferase omega 1)
- HAP1 (huntingtin associated protein 1)
- HTT (huntingtin)
- IKBKB (inhibitor of nuclear factor kappa B kinase subunit beta)
- JPH2 (junctophilin 2)
- KCNE1 (potassium voltage-gated channel subfamily E regulatory subunit 1)
- KCNE5 (potassium voltage-gated channel subfamily E regulatory subunit 5)
- KCNH2 (potassium voltage-gated channel subfamily H member 2)
- KCNJ11 (potassium inwardly rectifying channel subfamily J member 11)
- KCNJ2 (potassium inwardly rectifying channel subfamily J member 2)
- KCNQ1 (potassium voltage-gated channel subfamily Q member 1)
- LGALS3 (galectin 3)
- NEDD4L (NEDD4 like E3 ubiquitin protein ligase)
- NKX2-5 (NK2 homeobox 5)
- NLGN3 (neuroligin 3)
- NOS1 (nitric oxide synthase 1)
- NOS1AP (nitric oxide synthase 1 adaptor protein)
- NPPA (natriuretic peptide A)
- PDGFB (platelet derived growth factor subunit B)
- PDGFRB (platelet derived growth factor receptor beta)
- PDZK1 (PDZ domain containing 1)
- PKD2 (polycystin 2, transient receptor potential cation channel)
- PLCG2 (phospholipase C gamma 2)
- RELN (reelin)
- RNF207 (ring finger protein 207)
- RYR2 (ryanodine receptor 2)
- S100A1 (S100 calcium binding protein A1)
- SHANK3 (SH3 and multiple ankyrin repeat domains 3)
- SLC34A1 (solute carrier family 34 member 1)
- SLC9A1 (solute carrier family 9 member A1)
- STC1 (stanniocalcin 1)
- STIM1 (stromal interaction molecule 1)
- STIM2 (stromal interaction molecule 2)
- TCAF1 (TRPM8 channel associated factor 1)
- TESC (tescalcin)
- TRDN (triadin)
- TRPC6 (transient receptor potential cation channel subfamily C member 6)
- TRPV2 (transient receptor potential cation channel subfamily V member 2)
- TRPV3 (transient receptor potential cation channel subfamily V member 3)
- UCN (urocortin)
- WNK2 (WNK lysine deficient protein kinase 2)
- WNK3 (WNK lysine deficient protein kinase 3)
- ZP3 (zona pellucida glycoprotein 3)

Gene list: positive regulation of ion transmembrane transport
Any process that activates or increases the frequency, rate or extent of the directed movement of ions from one side of a membrane to the other. (Gene Ontology, GO_0034767)
Link: http://amigo.geneontology.org/amigo/term/GO:0034767
